# Hrd1p ubiquitin ligase complex

Organism: Homo sapiens
Source: Gene Ontology annotations
Aspect: cellular component
Evidence codes: IBA biological aspect of ancestor; IDA direct assay; IPI physical interaction; NAS non-traceable author statement; TAS traceable author statement

A multiprotein complex that recognizes and ubiquitinates proteins with misfolded luminal and membrane domains during ER-associated protein degradation (ERAD). In S. cerevisiae, this complex contains the ubiquitin ligase Hrd1p. In mammals, this complex contains the ubiquitin ligase HRD1 (Synoviolin) or AMFR (gp78).

Genes annotated directly (7):
- UBE2J1 (ubiquitin conjugating enzyme E2 J1): part of, IDA PMID:28827405; IBA
- FAM8A1 (family with sequence similarity 8 member A1): part of, IDA PMID:28827405
- SEL1L (SEL1L adaptor subunit of SYVN1 ubiquitin ligase): part of, TAS PMID:21454652; TAS PMID:23710284; IDA PMID:28827405; IPI PMID:40593878
- SYVN1 (synoviolin 1): part of, TAS PMID:21454652; TAS PMID:23710284; IDA PMID:28827405; IPI PMID:40593878
- HERPUD1 (homocysteine inducible ER protein with ubiquitin like domain 1): part of, IDA PMID:28827405
- ERLEC1 (endoplasmic reticulum lectin 1): part of, IPI PMID:40593878
- OS9 (OS9 endoplasmic reticulum lectin): part of, NAS PMID:18502753; NAS PMID:19084021; IDA PMID:28827405

Identifier: GO:0000836
Parent terms: is a ER ubiquitin ligase complex
Child terms with annotated genes: Hrd1p ubiquitin ligase ERAD-L complex (2)
